Organism: Homo sapiens
Source: Probes & Drugs

Targets (7):
- CREB1 (cAMP responsive element binding protein 1): cellular pActivity 5.66
- FLT3 (fms related receptor tyrosine kinase 3): biochemical pActivity 5.83
- PRSS1 (serine protease 1): cellular pActivity 4.21
- PRSS2 (serine protease 2): cellular pActivity 4.21
- PRSS3 (serine protease 3): cellular pActivity 4.21
- SLCO2B1 (solute carrier organic anion transporter family member 2B1): cellular pActivity 5.15
- SQSTM1 (sequestosome 1): inhibitor; biochemical pActivity 5.88

Compound: OROXYLIN A
